# aspartate carbamoyltransferase activity

Organism: Candidozyma auris
Source: Gene Ontology annotations
Aspect: molecular function
Evidence codes: IEA electronic annotation

Catalysis of the reaction: L-aspartate + carbamoyl phosphate = N-carbamoyl-L-aspartate + H+ + phosphate.

Genes annotated directly (1):
- CJI97_002269: enables, IEA

Identifier: GO:0004070
Parent terms: is a carboxyl- or carbamoyltransferase activity
